Relations of Homo sapiens TIMM23B in curated interaction databases, through Pathway Commons

TIMM23B interacts with B2M (IntAct) [PMID 28169297]; BCAR1 (BioGRID) [PMID 33001583]; CEP164 (IntAct/BioGRID) [PMID 26638075]; CIT (BioGRID) [PMID 31586073]; CNTRL (IntAct/BioGRID) [PMID 26638075]; CREB3 (BioGRID) [PMID 21516116]; CYLD (BioGRID) [PMID 27591049]; DDRGK1 (BioGRID) [PMID 32807901]; ESR2 (BioGRID) [PMID 29509190]; FAF2 (BioGRID) [PMID 22939629]; FAM162A (BioGRID) [PMID 22939629]; FBF1 (IntAct/BioGRID) [PMID 26638075]; JUN (IntAct) [PMID 25609649]; LRRK2 (IntAct) [PMID 31046837]; MCM2 (BioGRID) [PMID 25963833]; OFD1 (IntAct/BioGRID) [PMID 26638075]; PLEKHA4 (BioGRID) [PMID 31091453]; RAF1 (BioGRID) [PMID 36244648]; RECQL4 (BioGRID) [PMID 29229926]; SCLT1 (IntAct/BioGRID) [PMID 26638075]; SFPQ (BioGRID) [PMID 22939629]; SLC16A11 (IntAct) [PMID 28666119]; TOP3B (BioGRID) [PMID 35748872]; TRIM67 (BioGRID) [PMID 36215168]; WWOX (BioGRID) [PMID 30619736].